Structure: paraventricular thalamic nucleus
Species: Mus musculus
Database: Alliance of Genome Resources curated wild-type expression
Identifier: EMAPA:35666
Parent terms: is a thalamic nucleus; part of midline thalamic group
Aspect: anatomical structure

Genes expressed here (59):
- Prokr2 (prokineticin receptor 2): (TS28, RNA in situ) PMID:16537498
- Kirrel3 (kirre like nephrin family adhesion molecule 3): (TS25, RNA in situ) PMID:15908127
- Trerf1 (transcriptional regulating factor 1): (TS28, RNA in situ) PMID:12556907
- Ndn (necdin, MAGE family member): (TS27, immunohistochemistry) PMID:24039599
- C1ql3 (C1q-like 3): (TS28, RNA in situ) PMID:20525073
- Negr1 (neuronal growth regulator 1): (TS28, RNA in situ) PMID:34599206
- Herc2 (HECT and RLD domain containing E3 ubiquitin protein ligase 2): (TS28, knock-in reporter) PMID:27528230
- Prkar1a (protein kinase, cAMP dependent regulatory, type I, alpha): (TS28, RNA in situ) PMID:2619996
- Prkar1b (protein kinase, cAMP dependent regulatory, type I beta): (TS28, RNA in situ) PMID:2619996
- Prkar2b (protein kinase, cAMP dependent regulatory, type II beta): (TS28, RNA in situ) PMID:2619996
- Htr1f (5-hydroxytryptamine (serotonin) receptor 1F): (TS24, RNA in situ) PMID:16824687; (TS27, RNA in situ) PMID:16824687; 1 more
- Cbln1 (cerebellin 1 precursor protein): (TS28, RNA in situ) PMID:16930405
- Lsamp (limbic system-associated membrane protein): (TS28, RNA in situ) PMID:24633737; (TS28, RNA in situ) PMID:34599206; 1 more
- Lhx2 (LIM homeobox protein 2): (TS27, RNA in situ) PMID:11306624
- Prmt8 (protein arginine N-methyltransferase 8): (TS28, RNA in situ) PMID:17512914
- Slc17a5 (solute carrier family 17 (anion/sugar transporter), member 5): (TS28, immunohistochemistry) PMID:16023578
- Prkaca (protein kinase, cAMP dependent, catalytic, alpha): (TS28, RNA in situ) PMID:2619996
- Cbln4 (cerebellin 4 precursor protein): (TS28, RNA in situ) PMID:16930405
- Gpr151 (G protein-coupled receptor 151): (TS28, RNA in situ) PMID:15111018
- Dmrtb1 (DMRT-like family B with proline-rich C-terminal, 1): (TS26, RNA in situ) PMID:41630050
- Timeless (timeless circadian clock 1): (TS28, RNA in situ) PMID:12875843
- Manf (mesencephalic astrocyte-derived neurotrophic factor): (TS28, RNA in situ) PMID:18718866
- Unc5b (unc-5 netrin receptor B): (TS28, RNA in situ) PMID:23457482
- Prkar2a (protein kinase, cAMP dependent regulatory, type II alpha): (TS28, RNA in situ) PMID:2619996
- Esr2 (estrogen receptor 2 (beta)): (TS26, immunohistochemistry) PMID:17159139
- Rxfp3 (relaxin family peptide receptor 3): (TS28, RNA in situ) PMID:15351514
- Htr1b (5-hydroxytryptamine (serotonin) receptor 1B): (TS27, RNA in situ) PMID:16824687; (TS24, RNA in situ) PMID:16824687
- Cbln2 (cerebellin 2 precursor protein): (TS28, RNA in situ) PMID:16930405
- Crh (corticotropin releasing hormone): (TS23, immunohistochemistry) PMID:38577026
- Htr1d (5-hydroxytryptamine (serotonin) receptor 1D): (TS27, RNA in situ) PMID:16824687; (TS24, RNA in situ) PMID:16824687; 1 more
- Gpr85 (G protein-coupled receptor 85): (TS28, RNA in situ) PMID:15018813
- Alk (anaplastic lymphoma kinase): (TS23, RNA in situ) PMID:37291945
- Calb2 (calbindin 2): (TS25, immunohistochemistry) PMID:11060242; (TS26, RNA in situ) PMID:22371696; 3 more
- Prox1 (prospero homeobox 1): (TS28, RNA in situ) PMID:17117441
- Unc5c (unc-5 netrin receptor C): (TS28, RNA in situ) PMID:23457482
- Slc30a3 (solute carrier family 30 (zinc transporter), member 3): (TS28, RNA in situ) PMID:12401442
- Ahi1 (Abelson helper integration site 1): (TS28, immunohistochemistry) PMID:18785627
- Unc5d (unc-5 netrin receptor D): (TS28, RNA in situ) PMID:23457482
- Tpp1 (tripeptidyl peptidase I): (TS28, immunohistochemistry) PMID:25303899
- Mecp2 (methyl CpG binding protein 2): (TS28, immunohistochemistry) PMID:11809720
- Foxp1 (forkhead box P1): (TS25, RNA in situ) PMID:12711548; (TS28, RNA in situ) PMID:14980377; 1 more
- Slc29a4 (solute carrier family 29 (nucleoside transporters), member 4): (TS28, RNA in situ) PMID:17408864
- Jph4 (junctophilin 4): (TS28, RNA in situ) PMID:14559359
- Htr1a (5-hydroxytryptamine (serotonin) receptor 1A): (TS24, RNA in situ) PMID:16824687
- Jph3 (junctophilin 3): (TS28, RNA in situ) PMID:14559359
- Neo1 (neogenin): (TS28, RNA in situ) PMID:23457482
- Rgmb (repulsive guidance molecule family member B): (TS28, RNA in situ) PMID:23457482; (TS28, RNA in situ) PMID:15053976
- Cln3 (CLN3 lysosomal/endosomal transmembrane protein, battenin): (TS28, immunohistochemistry) PMID:25303899
- Epha5 (Eph receptor A5): (TS28, knock-in reporter) PMID:19326470
- Bcl11a (BCL11 transcription factor A): (TS28, RNA in situ) PMID:15465497
- Gpr26 (G protein-coupled receptor 26): (TS28, RNA in situ) PMID:17363172
- Prkacb (protein kinase, cAMP dependent, catalytic, beta): (TS28, RNA in situ) PMID:2619996
- Tipin (timeless interacting protein): (TS28, RNA in situ) PMID:12875843
- Rgma (repulsive guidance molecule family member A): (TS28, RNA in situ) PMID:23457482
- Scgn (secretagogin, EF-hand calcium binding protein): (TS27, immunohistochemistry) PMID:20529129
- Sorcs2 (sortilin-related VPS10 domain containing receptor 2): (TS28, RNA in situ) PMID:24715575
- Cln5 (ceroid-lipofuscinosis, neuronal 5): (TS28, immunohistochemistry) PMID:25303899
- Slc12a5 (solute carrier family 12, member 5): (TS23, immunohistochemistry) PMID:38577026
- Cygb (cytoglobin): (TS28, RNA in situ) PMID:16899760
